Organism: Bos taurus
Source: Gene Ontology annotations
Aspect: molecular function
Evidence codes: IEA electronic annotation; ISS sequence or structural similarity

Genes annotated directly (3):
- FITM2 (fat storage inducing transmembrane protein 2): enables, ISS; IEA
- RASGRP4 (RAS guanyl releasing protein 4): enables, ISS
- FITM1 (fat storage inducing transmembrane protein 1): enables, ISS; IEA

Genes annotated directly: enables, IEA (58):
- AKAP13 (A-kinase anchoring protein 13)
- ARAF (A-Raf proto-oncogene, serine/threonine kinase)
- ARHGAP29 (Rho GTPase activating protein 29)
- ARHGAP45 (Rho GTPase activating protein 45)
- ARHGEF2 (Rho/Rac guanine nucleotide exchange factor 2)
- ARHGEF28 (Rho guanine nucleotide exchange factor 28)
- BRAF (B-Raf proto-oncogene, serine/threonine kinase)
- CDC42BPA (CDC42 binding protein kinase alpha)
- CDC42BPB (CDC42 binding protein kinase beta)
- CDC42BPG (CDC42 binding protein kinase gamma)
- CHN1 (chimerin 1)
- CHN2 (chimerin 2)
- CIT (citron rho-interacting serine/threonine kinase)
- DGKB
- DGKD
- DGKE
- DGKG
- DGKH
- DGKK
- DGKQ
- GMIP (GEM interacting protein)
- KSR1 (kinase suppressor of ras 1)
- KSR2 (kinase suppressor of ras 2)
- LOC787410 (CDC42 binding protein kinase alpha (DMPK-like))
- MYO9A (myosin IXA)
- MYO9B (myosin IXB)
- NSMCE1 (NSE1 homolog, SMC5-SMC6 complex component)
- PDZD8 (PDZ domain containing 8)
- PLEKHM1 (pleckstrin homology and RUN domain containing M1)
- PRKCA (protein kinase C alpha)
- PRKCD (protein kinase C delta)
- PRKCE (protein kinase C epsilon)
- PRKCG (protein kinase C gamma)
- PRKCH (protein kinase C eta)
- PRKCI (protein kinase C iota)
- PRKCQ (protein kinase C theta)
- PRKCZ (protein kinase C zeta)
- PRKD1 (protein kinase D1)
- PRKD2 (protein kinase D2)
- PRKD3 (protein kinase D3)
- RACGAP1 (Rac GTPase activating protein 1)
- RASGRP1 (RAS guanyl releasing protein 1)
- RASGRP3 (RAS guanyl releasing protein 3)
- RASSF1 (Ras association domain family member 1)
- RASSF5 (Ras association domain family member 5)
- ROCK1 (Rho associated coiled-coil containing protein kinase 1)
- ROCK2 (Rho associated coiled-coil containing protein kinase 2)
- STAC (SH3 and cysteine rich domain)
- STAC2 (SH3 and cysteine rich domain 2)
- STAC3 (SH3 and cysteine rich domain 3)
- TNS2 (tensin 2)
- TNS3 (tensin 3)
- TRPC2 (transient receptor potential channel 2)
- UNC13A (unc-13 homolog A)
- UNC13B (unc-13 homolog B)
- UNC13C (unc-13 homolog C)
- VAV2 (vav guanine nucleotide exchange factor 2)
- VAV3 (vav guanine nucleotide exchange factor 3)

GO term: diacylglycerol binding
Binding to a diacylglycerol, a diester of glycerol and two fatty acids.
Identifier: GO:0019992
Parent terms: is a lipid binding
